Transcription factor: ARNTL (basic helix-loop-helix ARNT like 1)
Species: Homo sapiens
Database: ChEA3 tissue library, fibroblast
Content: genes co-expressed with the factor in samples of this tissue

Co-expressed genes (300):
BCL2L1, ATP6V0E2, ATP5F1B, HOXB2, UBC, ATP6V0D1, NCAM2, KIDINS220, DUSP26, COPE, KRTAP5-2, SNAP25, APBB1, CSRNP3, TTBK1, CEP85L, CRY2, TMOD2, DUSP8, GRM5, SARAF, UBB, KIF5C, CYFIP2, SLC23A2,
CPE, IGF1, SCN2A, GPRASP1, NECAP1, VPS37A, PFN2, SYT1, ATP6V0B, HLF, RARB, RIMBP2, MYT1L, RAB1A, GUK1, GPRIN3, BTRC, NRSN1, AC012078.2, DLX1, TFG, DLX2, PPP2R1A, CAMK4, SNAP91,
ABCD2, ATG4D, SERINC1, TSPAN3, GNG5, PIK3R1, CNBP, PCSK1N, EID1, GHITM, ULBP2, ROGDI, FOXK1, ARHGAP20, NR1D1, CLTA, CLASP2, RAP1B, TET2, DCLK1, FBXL5, RRM2B, CALM1, ATP6AP1, MINDY3,
CNN3, EFNA3, MTCL3, PEPD, ADGRB3, GRIA2, TERF2IP, LRP1B, EMC6, CLCN4, FBXL21P, THSD7A, MLLT11, CCN2, RAB3A, NCOA1, PLK2, ATP6V1G2, XPR1, CH507-145C22.2, MICU2, PKIA, ZFAND6, STRAP, DNM3,
TBC1D10A, ZNHIT2, CDK17, FAM13C, RHBDD2, SBDS, NPTN, MTMR9, EGF, PLEKHB2, HNRNPH2, TSG101, RDH14, COX6A1, FNDC9, APC, ARF4, ARF1, R3HDM2P1, TBCC, KIFAP3, CARD16, RAB2A, NSG2, DDX5,
STMN4, ADIPOR1, RLF, ELOVL4, PPP2CA, RORA, HEXB, ATP6V1H, YIF1A, MLF2, ATP6AP2, PYURF, SUSD4, MAPK10, INPP1, FEZ1, CHIC2, CTNNB1, NCBP2AS2, NDEL1, UQCRC1, AEN, SLC30A9, HOXB6, DUX4L8,
ARL2BP, SPAG6, CCSER1, OLFM3, PPP1R2, PPM1L, DOK6, MAP3K10, BTBD1, RAB18, ARPC2, PNOC, ZNF776, TM7SF3, WDR47, CPLX1, CNTN1, ANXA5, HERC1, HLA-B, RRAGD, S100A10, NT5C1B-RDH14, PPA2, GALNT11,
NBL1, BRINP3, BRINP1, TULP4, NREP, PPP2R5B, KRT10, YWHAQ, ATRNL1, DKK3, RUFY3, ATP6V1G1, KLHDC9, SLC4A10, TRIL, MATR3, ZNF274, PRSS23, PSMD6, SCAMP5, RP5-961K14.1, CYCSP38, PSMA1, PPP1R3F, SLC8A3,
OACYLP, PAIP1, PLEKHF2, SYNE1, YWHAZ, CLTC, CD164, FBXO21, TMEM45A, CPNE4, PSMB1, FAM32A, RRN3, ISCU, UBQLN1, RRAGA, SMIM29, CASTOR1, ABHD8, ATP6V1F, NDUFAB1, LNX1, SCRT1, LYPD1, SLC22A16,
BIRC6, RABEP1, TNFSF4, ITPR1, SLC7A14, SLC35A4, PSMD14, MRPS35, BLTP1, FTSJ1, TMEM100, NRXN2, IFRD1, AP3S1, ARPC5, RP11-467M13.2, SLC25A3, LLNLR-285B5.1, LYSMD2, YIF1B, GET3, PTP4A1, DGKI, RNF14, NR3C2,
FAM174A, KLHL13, SNX3, RC3H2, PSD, RP11-680G24.1, S100A16, ACSL3, ZFR, CTSA, CTHRC1, TMEM229B, BRINP2, TRIM9, SEMA6D, GNG2, SLC22A17, GSTO1, CDK5R2, HSPB8, ACO2, FZD6, RALGAPA1, ANKRD13C, TMEM9B,
DAD1, CCNL2P1, COL25A1, BAALC, OR7K1P, SNAI2, UBE2D1, ATP5F1A, RAB6A, ULBP1, GSKIP, NSF, DOCK3, PIN1, POPDC3, PPARGC1A, HS6ST3, GOLGA7, DCTN6, CNTN5, GLRX3, BLTP3B, CHST11, LIN7A, MTX2
